# PMC4764764 F4

Organism: Homo sapiens
Source: Enrichr library PFOCR Pathways 2023
Set type: genes read from a pathway figure of a published paper
Resource: https://pfocr.wikipathways.org/

Genes (19):
NOTCH4, HEY2, GRHL2, CDH1, ETS1, KLF5, JAG2, NOTCH3, VIM, HEYL, EDN1, TGFB1, ERG, F3, EFNB2, ZEB1, TNFAIP6, EPCAM, FN1

Study: PMC4764764
